ZKSCAN3 (zinc finger with KRAB and SCAN domains 3)
Homo sapiens, ChEA3 tissue library, prostate

Content: genes co-expressed with the factor in samples of this tissue

Co-expressed genes (300):
TRIM72, SAG, TRMT9B, ZBTB8B, ZBTB8A, ZNF527, C5AR2, PGBD4, CACNA1A, CTD-2521M24.4, ZNF556, ZNF8, BCAS4, NPFFR1, RP11-307A17.2, RNF125, ZNF665, CA5A, ZNF347, ZNF554, TCF23, OR7D2, TRAPPC2, CACNG8, ZNF234,
KIF6, ZNF788P, ZNF506, LRRC57, ZNF793, ZNF774, ZNF382, KIR3DX1, ZNF713, CYB5R5, RILPL1, HINFP, ST8SIA5, ZNF70, C2orf81, PCDHA4, MCF2L2, RPS6KA5, CSF2RA, NMNAT1, TCEANC2, NIBAN3, PCDHB1, ALG14, P2RX5-TAX1BP3,
RP5-1000K24.2, CCDC30, SLC7A14, SLC26A8, ORAI2, FCAR, TOGARAM2, CRYBB2P1, ABCC9, ZNF674, LINC02210, EYS, MOBP, IKZF3, SPINK9, SLC35E3, MTO1, KCNG4, ZNF829, TAF8, ZSCAN5A, TSLIG3C, GOLGA6L22, ACKR2, C4orf36,
CCR4, FAM227A, ACBD7, ZNF850, TMEM236, ZNF766, FAM221A, AP1M1, SPN, ANKS4B, SLC28A2, RP11-169L17.3, TMEM266, SLC4A8, OPRD1, WDR31, ABRAXAS1, SLC60A2, RAD51D, TSPAN10, NKAP, DAPK2, ZBTB25, COL28A1, KLHL6,
FAM47E, KLHL33, ZNF557, PCDHA9, ZNF101, AP4S1, CFAP74, ORC4, MAS1, DNAAF1, MRPS17P1, CCL22, C2orf92, FOXL2NB, ZNF566, SLC24A4, MACROD2, ZNF169, GEMIN6, TEX9, GALR1, CTCFL, RNFT2, HERC2P8, TMEM192,
HERC2P5, RP11-111M22.2, DCDC1, MEFV, HAMP, AK9, MOGAT3, PDE4C, ZDHHC15, ZNF383, ZNF283, CFAP92, CCDC122, KIAA2012, CHST6, NME7, TRIM73, SLC36A2, ZNF791, ODF2L, MYO15A, DRAXIN, HYKK, MYCBPAP, RP11-455G16.1,
RPP14, SLC27A5, MGAT4C, SPEF2, C4BPB, CMSS1, GABPB2, DRC8, ZC3H11D, HCAR1, GPR155, TCAF2, IL12RB1, WHAMMP3, LRMDA, ZNF611, ATCAY, C8orf34, PLA2G4C, TYW5, SVOP, LAIR1, RP11-153M7.3, ASB3, CFAP97D1,
KLRD1, ZNF570, FBXO48, OPHN1, ZNF549, TLCD2, TMEM116, ZNF891, ITK, A1BG, TMEM182, HELB, DMAC2L, FAM228B, ATP10B, MIPOL1, AC073065.3, KPNA5, ZNF660, HIF3A, ZNF445, XKR4, ZNF519, MAGI2, ZNF426,
INPP5B, ZNF667, SULT1B1, ZNF826P, ZC3H12D, ZNF844, ZFP14, PTGES3L, BCAS3, SLC14A2, ABHD1, PAAF1, TTC7B, CHST12, USHBP1, PPIL6, LYPD5, ZFP82, ZNF785, OR7E94P, PDZD7, AS3MT, L2HGDH, SCAI, NANOG,
TMEM45A, AC016712.1, WDPCP, CFAP54, ZNF670-ZNF695, F2RL3, CYSLTR1, RPAP2, SLCO1A2, UGT1A1, KIAA1328, SHISA9, RP11-10O17.1, DLEU1, GNRHR2, ADAMTSL3, OLA1P3, GPR137C, ZNF431, GPALPP1, GOLGA8R, CORIN, PCNX2, ZNF268, DISP2,
EPPIN, SCRG1, AC008072.1, ZNF568, RP11-286N22.8, ABHD18, HTN1, EFCAB6, MORN3, GPR82, NQO2, MED9, FTO, USP33, MAB21L3, CASP10, PGM5P2, RP11-551L14.4, PARP15, SLC9A4, RYR3, LRRC2, NEK5, FRRS1L, MYLK3,
CHRNA7, ZNF26, ZNF273, ZNF37BP, KCNE4, HRH4, ZNF333, RSPH3, ACSF3, TBC1D8B, PCBD2, KIN, LRRC74B, KYNU, ZNF675, SCAND2P, SYT5, SLC16A10, CDC20B, CEP43, STK33, BLOC1S6, MTRFR, FRK, CEP126
